midbrain raphe nuclei
Homo sapiens, Harmonizome dataset Allen Brain Atlas Adult Human Brain Tissue Gene Expression Profiles

Midline nuclei found in the midbrain, includes the dorsal raphe nucleus and the rostral linear nucleus of raphe. (Uber Anatomy Ontology, UBERON_0007412)

Set type: tissue
Association: gene-tissue associations by differential expression of gene across tissues
Measurement: gene expression by microarray

High expression (1374):
PCDHAC2, PCDHA3, FGF10, GCHFR, DCAF13, INSIG1, BUB3, TMEM87B, FJX1, GCH1, EIF4G2, TPH2, FEV, HTR1A, CRYBA2, NDNF, GATA3, DDC, CDYL2, CACYBP, RGS2, ADRB2, SRP14, SERGEF, LMX1B,
SLC6A4, TPH1, MIMS1, TMEM97, CDKN3, HCRTR2, ADRA1B, C2orf66, GPN1, SLC17A8, RPAP3, HSP90AA1, SLC6A15, RUSC1-AS1, SCG2, HCRTR1, CASK, STK32A, OSBPL10, NYAP2, CACNA2D1, PALM2AKAP2, PTPRM, ANXA2P3, AMIGO2,
HS6ST2, SEMA3D, FDPS, WDR36, CDS2, NARS2, LSG1, PKP1, EN1, CRYZ, STX12, SCAMP1, RASA1, LOC644662, FGD5, GLRA2, SCFD2, LOC90246, DNTTIP2, DNAJC12, BORCS6, NPNT, KCNN3, SLC25A21, DYNC1I1,
HMGA2, SLC2A13, SLC39A6, REEP1, TXNDC5, ZG16B, GAP43, PLXNC1, PEG3, SUSD1, MYOZ2, SARAF, ST8SIA6, CEP41, DENR, LOC441052, PDCD5, PLD6, PCED1B, HSPA4L, SMYD3, SLC41A2, TMEM200A, BMPR2, SPR,
GPR149, SEMA6D, PPP2R5E, SEMA5A, KCTD20, VIP, BCAS2, SOX1, SGPP1, ZNF735, HTR1D, UGDH, CLCN6, RBAKDN, PRSS23, CHST11, RCCD1, UPRT, ATMIN, GATA2, DNAH7, UBE2NL, SSB, SLC18A2, SLC10A4,
NTN1, HTR1B, MYO5BP2, TSPYL4, SSR1, PWAR5, C16orf82, SDCBP2, RGMB, PCBD1, ABRAXAS2, HACD3, YKT6, ZCCHC17, FAH, ARL6IP1, MSMO1, LDHC, NDST4, DCUN1D5, LRRC46, TMEM267, DUSP13B, MCUB, ASTL,
MAOB, BNIP3, DNAJC9, KRABD5, BLOC1S6, DYNLRB2, FUT3, DSTNP3, EEF1E1, TRPV2, HSDL1, MAP1LC3BP1, TCP1, ALDH1A2, CAPZA1, MARK1, FSTL1, LOC100132147, PSMD10, CFAP206, PWWP3B, FLVCR1, MIR99AHG, CNIH1, IHH,
NCAPG, DNAJA1, TCEAL7, ANO2, ATF5, GPR176, PRR13, ZCCHC12, MORF4L2, KIFBP, KPNA4, TUBA1C, NOL3, SLC7A4, SAMD3, TCEAL3, CEP70, HACD1, ZFP90, SLC49A4, GABRE, AMFR, CMAS, TMEM135, NRSN1,
GPRASP2, LOC100287852, ERAS, CFAP58, RNMT, HTR5A, BTBD10, MGAT4C, TFF3, GFER, LOC100128164, RNPS1, BEX1, PTGES3, RAB22A, NIPSNAP2, LOC400750, ECRG4, DHRS2, LINC02249, GALNTL6, RTN3, RAB1A, CD47, PCYOX1,
MYADM, ZFHX4-AS1, PTGES, NAP1L5, SRP72, ZC4H2, PFDN4, IL13RA1, TUBBP6, HSP90AB1, LOC100133211, UBR1, PGAP1, ZFAND6, ATP6V1D, CXCL17, TMEM114, EPS8L1, YDJC, NEBL, PRMT2, ME1, VWC2L, GSTP1, CYP51A1,
SPOPL, EPDR1, USP18, STARD3NL, VAT1, SEC11C, ACOT7, GRHL3, GTF2H3, SCO2, EIF1AY, FANK1, PEBP4, MCUR1, DDA1, LOC439951, PAWR, DNAI4, B3GALNT1, RAB2B, LYPD6, ZNF569, BHLHE23, RAVER1, FLYWCH2,
RAMP2, MAP1B, ST13P2, PITHD1, PRR23A, TIMCCP1, FAM174B, SLC16A3, BLOC1S2, NKIRAS1, BTN2A3P, CKS2, KLHL1, RBM18, FOLR1, VMA21, NPY2R, PSMD5, ZNRD2, KTN1-AS1, MYO5B, RPS6KA3, C9orf152, CFAP126, CCT6A,
STMN2, TCP11L1, GTF2B, CLCN3, CSNK1G3, SYTL5, XPNPEP2, TERF2IP, TFR2, CIRBP-AS1, TXNRD1, RIBC1, TXNDC9, SFRP4, VWA5A, SNX31, SKAP2, RLIMP3, PBDC1, CFAP300, SEPTIN14, TUBB4B, SLC25A45, KCNJ4, C1orf94,
ACOT9, GPR12, RTCB, YME1L1, PSMA4, NIT2, HMGCS1, CTHRC1, PLK3, ZDHHC24, COX6A2, KISS1R, TBC1D15, LOC389842, VPS35, APOBEC3F, CEACAM21, DCUN1D4, TMEM95, ADH5, NANOS1, DDX24, GOLPH3L, CETN2, TBCA,
ERO1A, DACH1, MTMR9, LINC00687, P4HA2, ZNF860, SOWAHC, LINC00205, NIBAN2, CFAP43, MYOD1, TTC29, COL5A2, NRAS, MASP1, TRUB1, CDKN1A, FRMD3, ARMCX1, NHLRC4, SH3BGRL3, ANXA2, RHBDD2, MBOAT7, MLLT11,
GRIP2, SCN9A, HSD17B12, CIMIP2A, PTS, PRDX1, DPYSL3, KIF2A, TEX26, ZDHHC15, PIH1D2, EGFEM1P, SDAD1, CTRB1, TMEM263, CCND3, GBA1, NMB, CDC42, TCP10L3, CDC25A, STT3A, SLC18A1, ADAM6, KIT,
TCEAL4, ANXA2P1, ST6GALNAC2, NEUROG3, RAB18, POLR2M, PRLHR, BAG2, ZBTB33, STBD1, GNAS, GTPBP4, MECOM, GPC3, MEAF6, CEACAM16, SLC5A12, RASSF9, STARD4, LRRIQ1, NLRP6, NEIL2, GDF5, LOC100129361, ANKRD50,
DGKK, OSTC, KLF16, CHORDC1, OAT, G3BP2, STK32B, RTP5, HSPD1, HSPA4, SDK2, QPCT, PRR15, DCBLD2, MIA3, SEMG1, FADS2, UGGT1, SFXN1, LPCAT1, CD6, PRR13P3, ARHGAP5, CCDC127, MTMR6,
CDK3, PRKAR1A, EIF2AK2, MORN5, GDF11, TOR1AIP2, CRISPLD1, CCNA1, VPS4B, ID4, TPM3P9, SEPTIN6, SMIM14, SRPK2, ARF4, TSPAN19, NOPCHAP1, RFPL4A, ZMYND12, IRAK1, ARHGEF35, SPRYD7, CPNE7, MPZL1, MYLK3,
XRCC3, CP, LINC00261, GPX3, NXPH2, SORD, GHRH, TUBB7P, TEX56P, PROS1, RUFY3, CYB5R1, EIF3IP1, ZAR1, NUDT10, KCNE2, FNBP1L, RUBCNL, TOGARAM2, REXO2, RRAS2, TPGS2, FOXB1, NTPCR, VCP,
AP3M1, MFSD1, FAM241A, OSTM1, RAD1, RIT1, ASB4, INPP5F, SPIN4, HSPA13, NBL1, CNTNAP5, DRC2, NGF, H3C2, PTGDR, DYNLT3, RCAN2, C6orf15, SCOC, TMEM17, CTPS1, EPRS1, COMP, NANP,
TRIM58, DHX40, RAB11A, LOC727803, PSME1, CFAP221, EPB41L4A-AS2, DEMA1, TBXA2R, AAGAB, RGS22, XIAP, C7orf25, TMEM126B, DNAH12, DAAM1, ARPC3P3, CFAP73, HMX3, NBDY, MYLK2, SULF2, GYG1, SLC22A3, CABP2,
ZCCHC18, BLVRA, FAM133A, LDHA, ARMCX3, CAPS, CDC16, VAX2, RAB3C, IL17RD, ACSL4, VBP1, RFNG, TMIE, AGPAT2, BACH1, PDGFD, MBD3L3, TCP1P3, GPR25, ZFHX4, OR2AT4, CSNK1A1L, ZNF471, GRP,
LOC100289060, BAALC, SIGLEC15, CMPK1, LOC344382, DNAJA4, CIMAP1C, KLB, ARL1, TMED8, SLC7A3, TUBB3, DNAJB9, PPIAP26, UBD, DUX4L3, PSKH2, LOC148709, HAS1, MARCHF4, ATP8B3, KRTAP2-1, RFX1, GLB1, KIF21A,
NMBR, MRPL13, FXYD5, CTR9, MAGEB2, PIPOX, UBE2N, CYP17A1, IQCJ, PLPP5, SOD1, CHURC1, TCEAL9, PHYH, VAMP2, LRRC9, ADGRL3, GNG2, CFAP119, RCN2, UQCC6, SUGT1, LBH, COPS3, STAM2,
ZFPM1, DNAJB14, PDHA1, HOXD11, LINC02897, SGSM1, OR10H2, KLF5, PLAA, C4A, CREB3, GFM1, OR2H2, ZNF229, FKBP4, MYRF-AS1, MAP1LC3B, PTGIR, FDFT1, TTC1, PTDSS1, EXT1, PAIP1, MSANTD4, PRRX2,
POTEI, WBP11P1, ALCAM, UHMK1, UBE2V2, EXOC5, S100A6, NEK1, CREB3L3, OLFM2, SCN4A, ADK, H3C10, WDR1, PITPNC1, KLHL13, ADAM29, ACKR4, HSF1, SRP19, ARMCX2, NGB, SNAPC1, RAB6C, SPAG6,
CILP, RAN, SRP9, CILP2, ASPG, CALY, GABARAP, BBOX1, ADARB2-AS1, DEFB128, CACHD1, MAGI3, CXXC4, SLC25A32, ALDOA, LOC286359, GCLM, DYNC1LI1, XXYLT1, CBX3, PGAM1P5, GPBAR1, PLPPR5, GNG12, FHOD3,
CPNE3, CCDC126, MLNR, MEFV, TAS1R1, PRMT2IP, TMEM175, CEPT1, CIMAP3, GOLGA2P11, DLAT, FAM43B, PSMD12, SLC6A16, DACH2, HMHB1, ST8SIA2, DNAJC19, TTC9C, XPR1, LOC389199, GALR3, TAC1, RIT2, ST13,
EIF3M, PDZRN4, TAF3, SOX11, UMAD1, UTS2R, PGRMC1, INS, FAM74A1, FAM91A1, MAGEE1, ACVR2A, GPC5, IDH1, UGT1A9, LOC388849, CFAP161, OR5V1, SLC34A2, RSPH14, TPRG1L, TUBB, BCAP31, MAGEB16, KNCN,
FAT4, SLC34A3, TMEM107, ZNF771, ZC2HC1A, CXCR1, GORAB, PPP1R42, HOXD8, STRAP, CYP11B1, CDRT4, ADAMTSL4-AS1, GPX1, DNAAF19, LENEP, CIB2, ACSL3, C1S, LCA5L, WDR49, NOP56P2, CIMAP1D, KLHL12, HOXB13,
MAP1LC3A, SNX10, KPNA2, RAB10, ANKRD13C-DT, TPST1, MTMR8, LIPT2, NUDT21, NDUFS5P7, SCAPER, HSP90B1, RFK, EXOC1, AK7, SMR3A, SPATA31J1, SEZ6, ACCSL, ZNHIT2, GCAT, MAFG-AS1, UBXN8, OCRL, CDKL2,
FBLIM1, TSPAN3, CSTB, MCFD2, IGSF1, ARMCX6, GNPDA1, CYB561, CDC50A, TGFB2, LYPD6B, ATL1, RPE65, SLC30A9, C22orf23, DUT, IMPDH2, FLJ45482, CCDC184, DZIP3, LIN7B, GRB10, ZPR1, BSCL2, AK4,
JAK3, OLMALINC, DNAJC10, MMUT, RAB39A, LILRA6, AVPR2, ADCY7, MED28, RPP40, CIBAR2, TACR2, TMEM196, LOC100128364, PRM2, NKAIN4, SKP1, THEM6, KLHDC7A, CREBL2, UBE2E2, SNTB1, LLPH, CISD2, KRT15,
PHETA2, AGTPBP1, BLVRB, IL21R, LONP2, TRIM36, OSTCP2, VGF, RUVBL1, WWTR1, BEX4, KCNMB1, NSA2, PSMD14, GPR152, ATP5PB, AADACL3, TREX1, LCE1A, DAP3, GDAP1, TMEM132E, SEMG2, BEX3, VCL,
HMGB4, PMCH, CD7, JPT1, TMEM167A, ZNF280A, SWT1, BTN2A1, GABRQ, CCT6A2P, LDHD, TAFA5, RAB2A, EPHA5-AS1, PTPN22, TCL6, SYNGR3, KRTAP1-3, CYP4A11, RGS8, RAB42, STRA6, CYSLTR1, NPBWR1, CTH,
FSCB, FBN3, CHRNB2, FBXO2, SBDSP1, AEBP1, H3C7, SPOCK2, TCTN1, C2CD4A, TSEN34, UCHL1, GRIN2D, RSU1, HRH4, ARL6IP5, OSR2, ZNF688, CST2, SNRPCP2, DRC9, LOC728392, C1DP3, KCNA6, LRRC61,
CPEB3, GSPT2, TTC39A, FNDC9, KBTBD6, EAF1, LHB, NEXMIF, LOC339352, LCE4A, MAPK1IP1L, CENPL, KRTAP2-4, CSNK1A1P1, ADM2, LOC440570, ULK4, SLC22A4, GPX4, DPY30, SLC35F2, SNX33, MGST1, NICOL1, TMX4,
SCRN1, FTO, ACTR10, USP5, ALDH9A1, IMPACT, MUSK, KIF3A, RBBP8, TMEM52, KRTAP5-10, C11orf16, HOXC5, RENBP, RTL9, TUBB2B, SCARA3, IFT20, GON7, RTBDN, TMTC3, UFD1, ZNF319, ZNF16, RARS1,
C1QTNF7, STRN3, EID1, SPEF1, UBQLN2, SSTR3, TRIM29, HSPE1P7, SPATA24, RAB39B, SPMIP5, TSN, TAGLN2, PCNP, OR10A2, CAPZB, KLHL14, LOC100131785, RPL13AP17, CISH, ZFP41, APCS, SUMO3, AQP11, TRPC2,
LIG4, ARL8B, FLJ13224, HMGCLL1, DNALI1, PGAM4, CITED1, SLC10A3, ACOX1, DNAL1, TBXT, STAR, TXNL1, CCDC81, FGF13, ATF2, MRPL30, FAM199X, PCYT1A, WDR7, GFM2, CPA4, DIABLO, CCDC170, DMGDH,
C22orf42, SQLE, FGF6, COL8A1, CEACAM20, PAXIP1-AS2, POLR2L, SNX4, FLJ38379, LOC339803, RBM3, SEC23A, RALYL, GNG4, CDH11, KRTAP5-9, SLC67A2, CAPSL, RBM11, SERPINB2, SEPSECS, SMARCA1, FZD2, DEFB104A, NLN,
BSND, MAGEC1, PHOX2A, DDX25, MMGT1, PPCS, AMN, ZNF114, FHL1, KLHDC10, GTPBP3, RBM34, TCEAL1, B3GNT7, CNOT7, ENKUR, TUBB8, DLEC1, NALF1, NAP1L3, BHMT2, OR14C36, TBC1D22A, TRDN, ZNF252P,
VEZT, ZC3HAV1, SHH, CAPZA2, AIFM2, DENND10, NKX2-8, UBE2Q2, C8orf33, CREM, GUCY1B1, DSTN, TSR1, VWA5B1, ZNF69, UBE2L3, DYNLL1, ACTA1, DERL3, CHP1, SBDS, IGHG2, NDUFAF2, F9, DNAJC24,
SLC16A8, PLIN1, CHAC2, TRIM64EP, ELAVL2, TLE6, ATAD3C, C17orf107, ZDHHC1, NIPA2, LOC100131582, RP9P, C5AR1, NFU1, ANKRD22, ZNHIT1, TNPO1, DNAI3, FREY1, PSMD13, DNAAF9, DNAAF1, SMTNL1, ARHGDIA, PRSS12,
RAP1GDS1, FAM174A, PRR29, OR2A2, PBX3, SH3BP2, OSCP1, ENPP7, TRAPPC14, P2RX3, WNT5A, KPNB1, ZNF593, KIR2DL4, RCAN1, TMEM248, AIDA, SPATA32, C15orf40, TNFRSF8, SERPINI2, COL3A1, SETSIP, LCE1D, SLC35G2,
ASIC3, WRN, TMEM35A, TMEM150C, GP1BA, AKAP6, TMEM232, CFAP20DC, SETP10, APOE, AJAP1, KRTAP4-1, TIMCC, C18ORF21, HSPA9, PSORS1C2, VASN, FAM219A, CATIP, CCL24, ZNF624, TOX3, SH2D2A, FAM163A, PSMC1P4,
LCE6A, KRT85, ME2, YWHAQ, PF4, LOC728739, RGS19, SAMTOR, PODNL1, NEK4, MASTL, CELF6, TRIM5, JKAMP, SLC25A1, SLC26A11, CD3D, DCAF4, FBXO43, STON1, ISCA1, PRDM5, C9orf78, ZBTB11-AS1, ZNF610,
TDRP, EEA1, NPY6RP, CCDC191, PIGP, ABCC6, BICC1, NUDT7, BPIFB3, GPALPP1, TPPP3, ZNF579, RAB3GAP2, PADI4, COL6A5, C6orf62, CNTN1, OR6M1, KRR1, TMEM67, ZC2HC1C, ZMYND10, ENO4, ASIC2, NTMT2,
EDNRB, PPBPP1, NPR3, SNX2, LOC730101, RET, RIMBP2, RAB9B, LPAL2, NDUFAF6, NUB1, SELENOM, SPATA18, SHOC2, SDE2, CERT1, LOC100129852, CAV2, NCBP2, CD99, MRPL15, DRC3, ADGRD2, SNX16, BLCAP,
LINC02914, RNF181, TSACC, PARP3, FGF3, NANS, NFIL3, JCHAIN, AKR7A2, CFAP47, ZNF701, PRKACG, DIRAS3, BAALC-AS2, HELZ2, URB1-DT, GBE1, ELMOD1, TKT, S100A10, MRPL42P5, NPB, LOXL1, AP3S2, ESPL1,
FARSB, HSPB1, ANKFN1, RSPH1, RBMS1, SLC35G3, C11orf71, ZDHHC6, MISO1, CCDC70, NLRC5, SIRPD, PSMC1, SLC17A4, SIL1, GLMP, SMAP1, MDFIC, FERD3L, DKK4, ACADL, OR1J4, CSF1, RNF14, ANXA7,
PHLPP2, OR3A1, STING1, COG5, SPIN2B, ETNK1, LDHB, EPB41L4A, HIPK3, HMX2, TCEAL2, MIR137HG, SPANXB1, KCNK7, TREML1, HAP1, FAM167A-AS1, DEFB4A, PHGR1, SH3BGR, WASH7P, CPEB1, SLC12A1, IFITM5, SUB1,
MAGED2, LOC442517, ATP6V1G1, PRAF2, KRTAP13-1, SPATA4, LOC646050, EBPL, NPC1L1, NOBOX, SHISA3, APEX2, ALG14, MCC, PDLIM5, KIRREL1, TBX5, CKAP4, DEUP1, LINC00602, FSD1L, NLRP11, LRRC34, CHMP4C, NDN,
SCN3A, HOXB7, SH3KBP1, ZMAT3, MAOA, CUL5, CLDN23, INTS5, ARFIP1, IFT74, PLEKHA3, BRINP3, MED12L, GLRX3, SLC5A3, UFM1, SPIN2A, SCYL2, CDC27, CFAP210, MRPS6, TM9SF3, MRPL57, CDT1

Low expression (244):
ZNF337, CCDC12, RTEL1, YJU2, PGAP3, CYTH3, KHDC4, WRAP73, NCAPG2, CHFR, ZXDC, APAF1, FOXD4L3, NSUN5P1, RASSF1, C1orf162, ORM1, MTERF4, ST3GAL1, GOLGA1, NFYA, WASH3P, ZNF266, LINC02210, COLGALT1,
LAS1L, TAS2R10, POLG2, AREL1, PDE7A, STK11IP, TAF1C, DCP1A, MRPL45, RGL2, CCER2, SPRED2, DDX11L5, POLDIP2, ZGLP1, CUTC, SYMPK, DIDO1, MCM3AP, CRTC2, C5, ZSCAN31, LINC00999, LINC01089, PTPN1,
STK4, DCAF8, SECISBP2, CYBC1, SEC22A, DPH7, ZBTB14, R3HDM4, BMPER, MAML1, ZNF692, NR2C2AP, ASXL2, CD164L2, LINC01000, FAM20B, ACTR5, FIRRE, ROBO3, WARS2, PHYKPL, NR2C1, AMMECR1L, SMG7, LOC441268,
ARHGAP17, COG2, ANKHD1, APRG1, GTF2H5, TSLIG1, PLGLB2, QARS, D2HGDH, UBE2D4, NCOR2, ANP32A, RBM15, PHC2, ANAPC4, ZSWIM9, LRRC66, PRADC1, SP2, OSGEPL1, DGCR5, CDYL, ICE2, SEC14L1, TAFAZZIN,
LOC100133150, UIMC1, PPWD1, MRPL16, TOB2, ZBTB48, KDM7A, SLC25A37, ZNF629, ENDOV, EXOSC10, TBC1D23, CTDSP2, LOC285074, EDC3, RHOJ, PLCH2, GUSB, COL11A2, MYLIP, CENPB, FERRY3, IFRD2, EP400, SRCAP,
RFLNB, RCOR1, INTS9, UBN1, BAG5, MGRN1, PRKAB1, CNOT3, TRPV1, C11orf68, BTAF1, XPO7, PCGF3, MKNK2, VASH1, KATNBL1, PHF20, POLG, SUPT5H, LETMD1, SUMO1, TET3, FIZ1, TMLHE, NCOA6,
PCDHB9, TGS1, PAQR3, SBNO2, ATP6AP1L, AOPEP, GCN1, ECSIT, AKAP1, TSPAN16, ZNF721, TGFB3, RIC1, ADCK1, EP300, GON4L, TRANK1, PRELP, CCDC22, CHTF18, CSAD, PTK2, DVL3, BDKRB2, KSR1,
VARS2, HNRNPU, EZH2, NUP214, LOC100131943, STX10, ZNF398, POP5, FBXW4, PHF2, PHAF1, SARS2, SNORA70, OIP5-AS1, TTLL11, ELL2, TASOR, SCAP, TAS2R14, POM121L9P, NRIP1, POLH, EIF2D, ACP5, DOT1L,
SFSWAP, RFT1, CENATAC, RASSF3, ZSCAN22, ANGEL2, TMEM240, PCDHGA5, SLC25A52, C3orf62, PCNX2, LINC00597, RPRD1B, TYW1, NSFP1, ACSS1, SNW1, SLC6A12, PCDHB3, FBXO46, ATP9B, USP32P1, MAP3K14, LOC730098, PHACTR3,
CEP95, MTBP, NSUN5P2, NUP42, HERC2P2, NDUFA10, HECW2, HSPA1L, ZNF8, NPEPL1, CCL27, TEPSIN, TECPR2, RAD54L2, ZBTB17, SMARCD1, SETMAR, VGLL4, CRTC3
